Organism: Homo sapiens
Source: DisGeNET, all sources
Class: Disease or Syndrome

Score below 0.1, mostly text-mined (6):
ALB, CRP, JAK2, BOC, ASXL1, IFNL3

Disease: anemia hemoglobin
UMLS: C0740992
